Joubert syndrome
Drosophila melanogaster, Alliance of Genome Resources disease annotations

A ciliopathy that is characterized by congenital malformation of the brainstem and agenesis or hypoplasia of the cerebellar vermis leading to an abnormal respiratory pattern, nystagmus, hypotonia, ataxia, and delay in achieving motor milestones.

Identifier: DOID:0050777
Synonyms: JBTS; Joubert syndrome and related disorders
Parent terms: is a ciliopathy; is a cerebellar disease
Child terms with annotated genes: Meckel syndrome 10 (1); Joubert syndrome 32 (1); Joubert syndrome 1 (1); Joubert syndrome 13 (1); Joubert syndrome 14 (1); Joubert Syndrome 16 (1); Joubert Syndrome 18 (1); Joubert Syndrome 2 (2); Joubert syndrome 20 (1); Joubert syndrome 22 (1); Joubert syndrome 25 (1); Joubert Syndrome 27 (1); Joubert Syndrome 28 (1); Joubert syndrome 5 (1); Joubert syndrome 6 (1); Joubert syndrome 9 (1); nephronophthisis 14 (1)
Evidence codes: IEA electronic annotation

Associated genes (10):
- B9d2 (B9d2): implicated via orthology, IEA based on mksr-2 (Cel)
- Cc2d2a (Coiled-coil and C2 domain containing 2A): implicated via orthology, IEA based on cc2d2a (Dre)
- CG11356 (uncharacterized protein): implicated via orthology, IEA based on arl-13 (Cel)
- CG11760 (uncharacterized protein): implicated via orthology, IEA based on TMEM216 (Hsa)
- CG14186 (uncharacterized protein): implicated via orthology, IEA based on TMEM237 (Hsa), jbts-14 (Cel)
- CG42399 (uncharacterized protein): implicated via orthology, IEA based on TOGARAM1 (Hsa)
- dnd (dead end): implicated via orthology, IEA based on ARL3 (Hsa)
- INPP5E (Inositol polyphosphate 5-phosphatase E): implicated via orthology, IEA based on INPP5E (Hsa), inpp5e (Dre)
- opa (odd paired): implicated via orthology, IEA based on Zic1 (Mmu)
- TMEM216 (Transmembrane protein 216): implicated via orthology, IEA based on TMEM216 (Hsa)

Further genes annotated to more specific terms (11):
- CG14020 (uncharacterized protein)
- B9d1 (B9d1)
- L (Lobe)
- tctn (tectonic)
- Su(fu) (Suppressor of fused)
- CG13999 (uncharacterized protein)
- CG10137 (uncharacterized protein)
- Cep290 (Centrosomal protein 290kDa)
- CG15923 (uncharacterized protein)
- Mks1 (Meckel syndrome, type 1)
- PrBP (Prenyl-binding protein)
